Childhood-onset autosomal recessive slowly progressive spinocerebellar ataxia
Homo sapiens, Orphanet rare diseases and associated genes

A rare, genetic, autosomal recessive cerebellar ataxia disease characterized by slowly progressive spinocerebellar ataxia developing during childhood, manifesting with gait and limb ataxia, postural tremor, dysarthria, sensory alterations (e.g. decreased vibration sense), eye movement anomalies (i.e. nystagmus, saccadic pursuit, oculomotor apraxia), upper and lower limb fasciculations, and hyperreflexia with Babinski signs. Brain imaging reveals cerebellar, pontine, vermian and medullar atrophy.

Identifier: ORPHA:284324
Parent terms: is a Autosomal recessive cerebellar ataxia

Associated genes (1):
- TPP1 (tripeptidyl peptidase 1): disease-causing germline mutation(s), PMID:23418007
